Organism: Xenopus laevis
Source: Gene Ontology annotations
Aspect: molecular function
Evidence codes: IEA electronic annotation

Genes annotated directly: enables, IEA (4):
- kdm4c.L (lysine (K)-specific demethylase 4C L homeolog)
- kdm4a.S (lysine (K)-specific demethylase 4A S homeolog)
- kdm4a.L (lysine (K)-specific demethylase 4A L homeolog)
- kdm4c.S (lysine (K)-specific demethylase 4C S homeolog)

GO term: histone H3K9me2/H3K9me3 demethylase activity
Catalysis of the removal of a methyl group from a tri or a dimethyl-lysine residue at position 9 of the histone H3 protein. This is a dioxygenase reaction that is dependent on Fe(II) and 2-oxoglutarate.
Identifier: GO:0140684
Synonyms: histone H3-tri/dimethyl-lysine-9 demethylase activity
Parent terms: is a 2-oxoglutarate-dependent dioxygenase activity; is a histone H3K9 demethylase activity
